GOCC_CYTOLYTIC_GRANULE_MEMBRANE
Homo sapiens, MSigDB 2026.2.Hs, GO cellular component

cytolytic granule membrane

Exact source: GO:0101004

Members (5):
STXBP2, NKG7, KIF5B, LAMP1, ARL8B
